Organism: Canis lupus familiaris
Source: Gene Ontology annotations
Aspect: biological process
Evidence codes: IEA electronic annotation

Genes annotated directly (1):
- NFIB (nuclear factor I B): involved in, IEA

GO term: negative regulation of mesenchymal cell proliferation involved in lung development
Any process that stops, prevents or reduces the frequency, rate or extent of mesenchymal cell proliferation involved in lung development.
Identifier: GO:2000791
Parent terms: is a negative regulation of developmental process; is a negative regulation of multicellular organismal process; is a negative regulation of mesenchymal cell proliferation
Regulates: negatively regulates mesenchymal cell proliferation involved in lung development
